# alcohol withdrawal syndrome

Organism: Mus musculus
Source: Rat Genome Database disease ontology annotations
Evidence codes: IEP expression pattern; ISO sequence orthology

The symptoms of this medical condition occur following a reduction in alcohol use after a period of excessive use and ranges from such minor symptoms as insomnia and tremulousness to severe complications such as withdrawal seizures and delirium tremens. Although the history and physical examination usually are sufficient to diagnose alcohol withdrawal syndrome, other conditions may present with similar symptoms.

Genes annotated directly (39):
- Avp (arginine vasopressin): ISO PMID:11709626; ISO PMID:24356727
- Bdnf (brain derived neurotrophic factor): ISO PMID:26659122 | severity, ISO PMID:20553781
- Bmal1 (basic helix-loop-helix ARNT like 1): severity, ISO PMID:20735373
- Calm1 (calmodulin 1): ISO PMID:11072096
- Calm2 (calmodulin 2): ISO PMID:11072096
- Calm3 (calmodulin 3): ISO PMID:11072096
- Clock (clock circadian regulator): severity, ISO PMID:20735373
- Cry1 (cryptochrome circadian regulator 1): severity, ISO PMID:20735373
- Cry2 (cryptochrome circadian regulator 2): ISO PMID:20735373
- Cyp2c38 (cytochrome P450, family 2, subfamily c, polypeptide 38): treatment, ISO PMID:30325732; ISO PMID:31957548
- Dbi (diazepam binding inhibitor): IEP PMID:9526063
- Drd4 (dopamine receptor D4): severity, ISO PMID:20359751
- Fkbp5 (FK506 binding protein 5): severity, ISO PMID:24603855
- Fos (Fos proto-oncogene, AP-1 transcription factor subunit): ISO PMID:26727528 | treatment, ISO PMID:31778691
- Fosb (Fos B proto-oncogene, AP-1 transcription factor subunit): disease progression, IEP PMID:24355551
- Gabra1 (gamma-aminobutyric acid type A receptor subunit alpha 1): ISO PMID:22486438
- Gabrg2 (gamma-aminobutyric acid type A receptor, subunit gamma 2): ISO PMID:12488536
- Gal (galanin and GMAP prepropeptide): ISO PMID:12818715
- Gdnf (glial cell line derived neurotrophic factor): ISO PMID:31710958
- Gria1 (glutamate receptor, ionotropic, AMPA1 (alpha 1)): ISO PMID:28865912
- Grin2a (glutamate receptor, ionotropic, NMDA2A (epsilon 1)): ISO PMID:22486438
- Grin2b (glutamate receptor, ionotropic, NMDA2B (epsilon 2)): ISO PMID:22486438
- Grin2c (glutamate receptor, ionotropic, NMDA2C (epsilon 3)): ISO PMID:22486438
- Grin2d (glutamate receptor, ionotropic, NMDA2D (epsilon 4)): ISO PMID:22486438
- Ngf (nerve growth factor): ISO PMID:8727238
- Npy1r (neuropeptide Y receptor Y1): ISO PMID:20028355
- Npy2r (neuropeptide Y receptor Y2): ISO PMID:18828811; ISO PMID:21145691
- Nr3c1 (nuclear receptor subfamily 3, group C, member 1): IEP PMID:18801418; ISO PMID:11961084; ISO PMID:25732140
- Ntrk2 (neurotrophic tyrosine kinase, receptor, type 2): ISO PMID:26659122 | treatment, ISO PMID:24076087; ISO PMID:37366469
- Pdyn (prodynorphin): ISO PMID:21507157
- Per1 (period circadian clock 1): severity, ISO PMID:20735373
- Per2 (period circadian clock 2): severity, ISO PMID:20735373
- Pnoc (prepronociceptin): ISO PMID:21507157 | ameliorates, ISO PMID:21223310
- Pomc (pro-opiomelanocortin-alpha): ISO PMID:11704624; ISO PMID:11981131; ISO PMID:31117084; 1 more
- Prl (prolactin): treatment, ISO PMID:3816539
- Tat (tyrosine aminotransferase): ISO PMID:11022015
- Tdo2 (tryptophan 2,3-dioxygenase): ISO PMID:11022015
- Tlr2 (toll-like receptor 2): ISO PMID:37058088
- Trpv1 (transient receptor potential cation channel, subfamily V, member 1): treatment, ISO PMID:30676422

Shown not to apply (1):
- Cyp2c38 : no association, ISO PMID:27099220

Further genes annotated to more specific terms (8):
- Cacna1d (calcium channel, voltage-dependent, L type, alpha 1D subunit)
- Cck (cholecystokinin)
- Cnr1 (cannabinoid receptor 1)
- Drd2 (dopamine receptor D2)
- Npy5r (neuropeptide Y receptor Y5)
- Ptgs2 (prostaglandin-endoperoxide synthase 2)
- Slc29a1 (solute carrier family 29 (nucleoside transporters), member 1)
- Slc6a3 (solute carrier family 6 (neurotransmitter transporter, dopamine), member 3)

Identifier: DOID:9002735
Synonyms: AWS
Parent terms: is a withdrawal disorder; is a Alcohol-Related Disorders
Child terms with annotated genes: Alcohol Withdrawal Delirium (5); Alcohol Withdrawal Seizures (6)
